Organism: Danio rerio
Source: Alliance of Genome Resources disease annotations
Evidence codes: IEA electronic annotation

Associated genes (1):
- fgfr2 (fibroblast growth factor receptor 2): implicated via orthology, IEA based on FGFR2 (Hsa)

Disease: intestinal volvulus
An intestinal obstruction characterized by abnormal rotation of the intestines.
Identifier: DOID:8445
Synonyms: familial intestinal malrotation; intestine volvulus; twist of intestine, bowel, or colon; volvulus; volvulus of midgut
Parent terms: is a intestinal obstruction; is a Torsion Abnormality; is a Digestive System Abnormalities
